metanephric ascending thin limb development
Canis lupus familiaris, Gene Ontology annotations

The process whose specific outcome is the progression of a metanephric ascending thin limb over time, from its formation to the mature structure. The metanephric ascending thin limb is a segment of a nephron tubule in the metanephros lying in the inner medulla that is permeable to ions but not to water and has a simple epithelium; active transepithelial solute transport is absent.

Identifier: GO:0072218
Parent terms: is a ascending thin limb development; is a metanephric nephron tubule development; part of metanephric loop of Henle development
Aspect: biological process
Evidence codes: IEA electronic annotation

Genes annotated directly (2):
- PKD2 (polycystin 2, transient receptor potential cation channel): involved in, IEA
- POU3F3 (POU class 3 homeobox 3): involved in, IEA
